Set: BL750 (PELP1)
Species: Homo sapiens
Database: Harmonizome dataset NURSA Protein Complexes
Set type: protein complex
Association: protein-protein complex associations by identification of protein in complex recovered using IP-MS
Measurement: protein complex by immuno-precipitation followed by mass spectrometry

Genes (80):
- PRPF8 (pre-mRNA processing factor 8)
- TUBA3E (tubulin alpha 3e)
- KIF2A (kinesin family member 2A)
- VIM (vimentin)
- SMARCE1 (SWI/SNF related BAF chromatin remodeling complex subunit E1)
- TUBB7P (tubulin beta 7 pseudogene)
- ARHGEF12 (Rho guanine nucleotide exchange factor 12)
- DNM3 (dynamin 3)
- RUVBL1 (RuvB like AAA ATPase 1)
- TRIP13 (thyroid hormone receptor interactor 13)
- EEF1A1 (eukaryotic translation elongation factor 1 alpha 1)
- RUVBL2 (RuvB like AAA ATPase 2)
- ARHGAP29 (Rho GTPase activating protein 29)
- RACGAP1 (Rac GTPase activating protein 1)
- CUTA (cutA divalent cation tolerance homolog)
- SLC12A4 (solute carrier family 12 member 4)
- IMPDH1 (inosine monophosphate dehydrogenase 1)
- U2AF1 (U2 small nuclear RNA auxiliary factor 1)
- EFTUD2 (elongation factor Tu GTP binding domain containing 2)
- MSH6 (mutS homolog 6)
- PCBP3 (poly(rC) binding protein 3)
- DNM2 (dynamin 2)
- ACVRL1 (activin A receptor like type 1)
- ACTG2 (actin gamma 2, smooth muscle)
- KPNA2 (karyopherin subunit alpha 2)
- LMNA (lamin A/C)
- SLC46A3 (solute carrier family 46 member 3)
- GCN1 (GCN1 activator of EIF2AK4)
- ALKBH5 (alkB homolog 5, RNA demethylase)
- IMPDH2 (inosine monophosphate dehydrogenase 2)
- KIFC1 (kinesin family member C1)
- HCFC1 (host cell factor C1)
- MKI67 (marker of proliferation Ki-67)
- SMARCD2 (SWI/SNF related BAF chromatin remodeling complex subunit D2)
- TOP2A (DNA topoisomerase II alpha)
- SEPTIN9 (septin 9)
- GTF3C1 (general transcription factor IIIC subunit 1)
- TUBB (tubulin beta class I)
- FHL3 (four and a half LIM domains 3)
- HSPA2 (heat shock protein family A (Hsp70) member 2)
- TBC1D4 (TBC1 domain family member 4)
- KHDRBS1 (KH RNA binding domain containing, signal transduction associated 1)
- PARP1 (poly(ADP-ribose) polymerase 1)
- DSP (desmoplakin)
- MATR3 (matrin 3)
- SF3B1 (splicing factor 3b subunit 1)
- GTF2I (general transcription factor IIi)
- TUBB4B (tubulin beta 4B class IVb)
- STK25 (serine/threonine kinase 25)
- TNN (tenascin N)
- PRPF19 (pre-mRNA processing factor 19)
- ATP9A (ATPase phospholipid transporting 9A)
- PTBP1 (polypyrimidine tract binding protein 1)
- IQGAP1 (IQ motif containing GTPase activating protein 1)
- EIF4A2 (eukaryotic translation initiation factor 4A2)
- PCBP1 (poly(rC) binding protein 1)
- EEF1A2 (eukaryotic translation elongation factor 1 alpha 2)
- RBM25 (RNA binding motif protein 25)
- TCOF1 (treacle ribosome biogenesis factor 1)
- TUBB6 (tubulin beta 6 class V)
- FAM117A (family with sequence similarity 117 member A)
- POLR1A (RNA polymerase I subunit A)
- XPO4 (exportin 4)
- NOLC1 (nucleolar and coiled-body phosphoprotein 1)
- ACTG1 (actin gamma 1)
- CLASP1 (cytoplasmic linker associated protein 1)
- TRIM21 (tripartite motif containing 21)
- HSPA8 (heat shock protein family A (Hsp70) member 8)
- RAVER1 (ribonucleoprotein, PTB binding 1)
- HNRNPU (heterogeneous nuclear ribonucleoprotein U)
- TOP1 (DNA topoisomerase I)
- HSP90AB1 (heat shock protein 90 alpha family class B member 1)
- TARDBP (TAR DNA binding protein)
- RPL10 (ribosomal protein L10)
- NUMA1 (nuclear mitotic apparatus protein 1)
- LMNB2 (lamin B2)
- TUBB2A (tubulin beta 2A class IIa)
- NMNAT1 (nicotinamide nucleotide adenylyltransferase 1)
- HSPA1B (heat shock protein family A (Hsp70) member 1B)
- DDX17 (DEAD-box helicase 17)
